Organism: Bos taurus
Source: Gene Ontology annotations
Aspect: biological process
Evidence codes: IEA electronic annotation

Genes annotated directly (1):
- NRP2 (neuropilin 2): involved in, IEA

GO term: sensory neuron axon guidance
The process in which the migration of an axon growth cone of a sensory neuron is directed to a specific target site in response to a combination of attractive and repulsive cues. A sensory neuron is an afferent neuron conveying sensory impulses.
Identifier: GO:0097374
Parent terms: is a axon guidance
